Organism: Homo sapiens
Source: Harmonizome dataset HMDB Metabolites of Enzymes
Set type: metabolite
Association: protein-metabolite associations by manual literature curation
Measurement: association by literature curation

Genes (34):
APOA1, APOA4, APOA5, APOB, APOC3, APOE, CD36, CEL, CES1, CETP, CPT1A, CPT1B, CPT2, DGAT1, DGAT2, LIPA, LIPC, LIPE, LIPF, LIPG, LPL, MGLL, MOGAT1, MOGAT2, MOGAT3,
MTTP, P4HB, PLB1, PNLIP, PNLIPRP1, PNLIPRP2, PNPLA3, PNPLA4, SLC27A1

Set: TG(22:0/20:2n6/22:0)
Link: http://www.hmdb.ca/metabolites/HMDB46681
